Nandinia binotata: curated Gene Ontology annotations
Source: UniProt-GOA
Evidence codes: ISS sequence or structural similarity

mitochondrial inner membrane (cellular component, GO:0005743)
- MT-ND2 (NADH-ubiquinone oxidoreductase chain 2): located in, ISS

NADH dehydrogenase (ubiquinone) activity (molecular function, GO:0008137)
- MT-ND2: enables, ISS

mitochondrial electron transport, NADH to ubiquinone (biological process, GO:0006120)
- MT-ND2: involved in, ISS

mitochondrial respiratory chain complex I assembly (biological process, GO:0032981)
- MT-ND2: involved in, ISS
